Organism: Mus musculus
Source: miEAA, GO Annotations mature

microRNAs (1):
- mmu-miR-223-3p

microRNA set: defense response to bacterium (GO:0042742)
